# QR.paa nucleus

Organism: Caenorhabditis elegans
Source: WormBase anatomy annotations

nucleus of pedigree QR.paa

Genes expressed here (1):
- egl-46 (Transcription factor egl-46): WBPaper00044057

Identifier: WBbt:0001707
Parent terms: is a nucleus; is a Nucleus; part of AVM
